Organism: Homo sapiens
Source: Enrichr library Rummagene kinases
Set type: gene sets mined from supplementary tables of open-access papers
Resource: https://rummagene.com/

Genes (28):
KCNE1, TRIP4, CPT2, YARS2, CCDC78, PNPLA2, STAC3, HRAS, MEGF10, DNAJB6, TNPO3, MYH14, CHRND, ORAI1, RBCK1, MYPN, COL12A1, SCN5A, AMPD1, FLAD1, SLC18A3, KCNQ1, POMK, TCAP, POPDC1,
ERBB3, GMPPB, LARGE1

Gene set: PMC9118620-13023 2022 2355 MOESM1 ESM.docx-1-ACVR1 ACVR1
Study: PMC9118620
